dipeptide import across plasma membrane
Candidozyma auris, Gene Ontology annotations

The directed movement of a dipeptide from outside of a cell, across the plasma membrane and into the cytosol.

Identifier: GO:0140206
Parent terms: is a dipeptide transmembrane transport; is a oligopeptide import across plasma membrane
Aspect: biological process
Evidence codes: IEA electronic annotation

Genes annotated directly (1):
- B9J08_004188: acts upstream of or within, IEA
